Organism: Arabidopsis thaliana
Source: AGRIS AtRegNet

Confirmed direct targets, PMID 25533953 (1):
- PHB (Homeobox-leucine zipper family protein / lipid-binding START domain-containing protein)

Transcription factor: ABS2 (AT2G36080)
